Chromosome 11
Homo sapiens, miEAA, miRBase Chromosomes mature

microRNAs (153):
hsa-let-7a-2-3p, hsa-let-7a-5p, hsa-miR-100-3p, hsa-miR-100-5p, hsa-miR-10392-3p, hsa-miR-10392-5p, hsa-miR-10526-3p, hsa-miR-1237-3p, hsa-miR-1237-5p, hsa-miR-125b-1-3p, hsa-miR-125b-5p, hsa-miR-1260b, hsa-miR-1261, hsa-miR-129-2-3p, hsa-miR-129-5p, hsa-miR-1304-3p, hsa-miR-1304-5p, hsa-miR-130a-3p, hsa-miR-130a-5p, hsa-miR-1343-3p, hsa-miR-1343-5p, hsa-miR-139-3p, hsa-miR-139-5p, hsa-miR-1908-3p, hsa-miR-1908-5p,
hsa-miR-192-3p, hsa-miR-192-5p, hsa-miR-194-3p, hsa-miR-194-5p, hsa-miR-210-3p, hsa-miR-210-5p, hsa-miR-302e, hsa-miR-3159, hsa-miR-3160-3p, hsa-miR-3160-5p, hsa-miR-3161, hsa-miR-3162-3p, hsa-miR-3162-5p, hsa-miR-3163, hsa-miR-3164, hsa-miR-3165, hsa-miR-3166, hsa-miR-3167, hsa-miR-326, hsa-miR-34b-3p, hsa-miR-34b-5p, hsa-miR-34c-3p, hsa-miR-34c-5p, hsa-miR-3664-3p, hsa-miR-3664-5p,
hsa-miR-3920, hsa-miR-3973, hsa-miR-4298, hsa-miR-4299, hsa-miR-4300, hsa-miR-4301, hsa-miR-4485-3p, hsa-miR-4485-5p, hsa-miR-4486, hsa-miR-4487, hsa-miR-4488, hsa-miR-4489, hsa-miR-4490, hsa-miR-4491, hsa-miR-4492, hsa-miR-4493, hsa-miR-4686, hsa-miR-4687-3p, hsa-miR-4687-5p, hsa-miR-4688, hsa-miR-4690-3p, hsa-miR-4690-5p, hsa-miR-4691-3p, hsa-miR-4691-5p, hsa-miR-4692,
hsa-miR-4693-3p, hsa-miR-4693-5p, hsa-miR-4694-3p, hsa-miR-4694-5p, hsa-miR-4696, hsa-miR-4697-3p, hsa-miR-4697-5p, hsa-miR-483-3p, hsa-miR-483-5p, hsa-miR-548al, hsa-miR-548k, hsa-miR-548l, hsa-miR-5579-3p, hsa-miR-5579-5p, hsa-miR-5582-3p, hsa-miR-5582-5p, hsa-miR-5691, hsa-miR-6073, hsa-miR-6090, hsa-miR-610, hsa-miR-611, hsa-miR-612, hsa-miR-6124, hsa-miR-6128, hsa-miR-6503-3p,
hsa-miR-6503-5p, hsa-miR-6514-3p, hsa-miR-6514-5p, hsa-miR-670-3p, hsa-miR-670-5p, hsa-miR-6716-3p, hsa-miR-6716-5p, hsa-miR-6743-3p, hsa-miR-6743-5p, hsa-miR-6744-3p, hsa-miR-6744-5p, hsa-miR-6745, hsa-miR-6746-3p, hsa-miR-6746-5p, hsa-miR-6747-3p, hsa-miR-6747-5p, hsa-miR-6748-3p, hsa-miR-6748-5p, hsa-miR-6749-3p, hsa-miR-6749-5p, hsa-miR-675-3p, hsa-miR-675-5p, hsa-miR-6750-3p, hsa-miR-6750-5p, hsa-miR-6751-3p,
hsa-miR-6751-5p, hsa-miR-6752-3p, hsa-miR-6752-5p, hsa-miR-6753-3p, hsa-miR-6753-5p, hsa-miR-6754-3p, hsa-miR-6754-5p, hsa-miR-6755-3p, hsa-miR-6755-5p, hsa-miR-6756-3p, hsa-miR-6756-5p, hsa-miR-6860, hsa-miR-6879-3p, hsa-miR-6879-5p, hsa-miR-708-3p, hsa-miR-708-5p, hsa-miR-7113-3p, hsa-miR-7113-5p, hsa-miR-7154-3p, hsa-miR-7154-5p, hsa-miR-7155-3p, hsa-miR-7155-5p, hsa-miR-7847-3p, hsa-miR-8052, hsa-miR-8054,
hsa-miR-8068, hsa-miR-8070, hsa-miR-8087
